oculovertebral syndrome
Caenorhabditis elegans, Alliance of Genome Resources disease annotations

A syndrome characterized by variable expressivity of uveal coloboma, often associated with other ocular abnormalities, and missing vertebrae in the thoracic and/or lumber spine that has material basis in heterozygous mutation in the NR6A1 gene on chromosome 9q33.

Identifier: DOID:0070822
Synonyms: OVS
Parent terms: is a autosomal dominant disease; is a syndrome; is a Musculoskeletal Abnormalities; is a Eye Abnormalities
Evidence codes: IEA electronic annotation

Associated genes (1):
- nhr-91 (Nuclear hormone receptor family member nhr-91): implicated via orthology, IEA based on NR6A1 (Hsa)
